Gene list: lateral septal nucleus, intermedio-dorsal part
Species: Mus musculus (genes given as human orthologs)
Database: Harmonizome dataset Allen Brain Atlas Adult Mouse Brain Tissue Gene Expression Profiles
Set type: tissue
Association: gene-tissue associations by differential expression of gene across tissues
Measurement: gene expression by in situ hybridization

High expression (670):
AQP8, C1QTNF3, CSN3, SCGB3A2, UBALD1, TARBP2, PCDHB1, SNX5, CARF, ABCC6, NXPH2, RIPOR2, NMRK2, ASPM, TRPC4, SLC12A1, GPR3, TP53, DTL, PPARA, MKRN2OS, C11orf91, PUS3, LIPF, CCL5,
MSRB3, SMURF2, GLT6D1, RNF20, MFAP3, RERG, ZDHHC7, CLTRN, GLP1R, CLIC4, AKAP14, ERI1, OSBPL11, SLC8A1, TTC23L, GRK5, CACNA2D2, H3C15, TCEANC, PLB1, C1orf50, APOLD1, PALMD, GPRC5A, FGFBP1,
TPO, PGAP1, EPCAM, CCND2, CD164L2, OCEL1, MAN1A1, TXNDC17, SYT14, DRC9, IL31RA, SLC10A2, CHST6, MYO5B, GUF1, TPX2, E2F5, ISG20L2, SLC35F1, KIAA0753, GTF2H3, TMED7, ARHGEF28, DIAPH1, STRA13,
CLEC5A, GJB4, SH2D6, SCP2D1, CYSLTR2, SLC43A3, LINS1, ANKRD17, LMNB1, ANO1, CLHC1, SLC22A2, CSNK1G1, ECEL1, MID2, AP1M2, SH3TC2, ENPP4, RIPOR3, COL25A1, ENTPD8, MYF5, GDPD2, PGLS, FBXO47,
CRHR2, CCDC187, KLHL21, PCDHA13, ODAD2, SLC9B1, ASTL, PLA2G4F, GAL3ST2, RALYL, TYK2, DOCK10, GADD45G, STARD5, PSMA8, CXCL14, ITM2C, HACD4, RGS2, TWF1, MRPS11, GFRA1, PLCH1, EPHX2, GKN1,
TRIM40, PTPN1, COTL1, FAIM, DDX50, CRK, IL4I1, CUZD1, ZFYVE26, ZDHHC11, TATDN3, REST, DGKG, UHRF2, KCNJ2, DCSTAMP, DYNLT5, NUP205, SYT4, ZBED5, FBXO48, QSOX2, ADCK1, RHPN1, LTBP1,
PIANP, PIK3C2A, DOCK4, TFPI2, DALRD3, GABRG3, TAAR6, TIPE1, TFE3, CST6, PCDHGB4, SLF1, SLC44A2, SLC32A1, ING2, KANK1, C11orf96, HOXA6, HTR1A, TRMT1, ALX3, DDX18, TRAPPC3L, ACVR1C, TMEM131L,
POLK, NR0B2, GNRH1, MDGA2, ETFBKMT, ADCK5, LARGE2, SCRT2, ZNF471, EDN1, UNC45B, GRIP1, HEATR1, ZNF280C, LMAN1L, RAB23, CXCR3, AFG1L, C19orf18, WDR25, IQCF1, POLD1, CENPO, SNTG1, CPB1,
PPP6C, SCN3A, AP1G2, MTF2, DIO1, VSIG2, DUSP2, EFHC1, C12orf60, STON2, UPB1, MZF1, MDC1, UNC79, GAD1, PCNA, CHAC2, SLC22A17, IFNGR2, COL11A2, U2SURP, ALCAM, PIERCE1, FAR1, CPNE8,
PDGFC, LZTS1, CD274, PRF1, LRATD1, CCNYL1, ASB11, KHDRBS1, PYY, ISLR2, NARS2, TRIM45, ZNF518A, CYP2C18, PTPRH, HUNK, LOC100505767, PDE3A, WTIP, SPG21, CHST10, HEBP2, METTL5, CCDC146, SEMA5A,
GPR155, RNF183, NCAPG2, NXPH1, REG4, PPIG, PPTC7, EEIG1, LPAR6, PDE9A, PRDM1, SP8, GTPBP4, DHRS9, CACNA1E, PTPRS, ZNF667, BAK1, GPRASP3, GRIN1, ADRA2A, SOX17, SMNDC1, ANO2, GNAI1,
HNRNPU, PEX7, REG3A, NSUN3, FGD5, TJAP1, PRC1, CDKL4, KLHL32, C9orf43, PCNX3, KIF11, AMBP, OR8H1, TRHDE, YTHDC1, CDKN3, SCN5A, ACVRL1, OR4K1, FUT7, PKP4, PRKX, RABIF, CDCA2,
KPNA2, PIP5K1B, SEMA3A, USP37, OTX1, ZNF711, SLC25A29, POLR1D, XPR1, RHBDL3, TNFSF15, SRSF7, XRCC2, COL9A3, NKAPD1, NCOA5, RNASEL, INHBC, MRNIP, MAU2, ITGB3BP, SCARF1, STYXL2, BBS1, COA8,
PDLIM7, RNPEP, ECM2, SOX2, GPR65, OSTN, IDH2, YLPM1, VWDE, NAB1, BRDT, LTK, SFT2D1, MYO10, PPT1, SLC24A4, ZDHHC17, MESP1, C1D, PSME4, RARRES2, PNPLA5, CNTN3, TPRKB, CDKL3,
ALPL, ELFN1, CEMIP2, ICA1L, RBM3, SNX7, CHRNA2, DLL4, GBX1, MARS2, TMEM126A, WDCP, C1orf115, SOX5, ATG9B, CHKA, AK7, SETD5, PDLIM5, SBF2, PLOD1, SERAC1, UTS2, MCHR1, DEDD,
FIGLA, GALR1, RIMS4, ORMDL2, MLANA, CHRNA10, CYP2C9, NIPA2, SGIP1, ZMYM2, CAVIN4, ATXN3, PLCE1, SF3B2, TRANK1, WIF1, MAP3K1, IGSF1, CERS3, FKTN, OR4C45, GAD2, GALNT16, GBGT1, PNOC,
GNAL, TEKT3, DLX6, HMCN1, LGALS12, MCTP1, SST, MC3R, SRSF1, DLG3, TMC7, CDH16, NOS2, CSRNP3, CEACAM19, TBK1, LONRF3, NR2F2, SNX33, LRRC38, PCDHGB1, TCF3, AP2A1, AADACL4, MSH3,
CRYBG3, PLD5, ATPAF2, HMGN1, HSD17B14, AMN1, MSTO1, OR51I2, POSTN, KPNA7, SCN3B, INTS10, TRIO, RAVER1, USF1, MROH6, ARPC5, STK26, TCF12, FBXO28, PTPMT1, CASD1, FNDC9, CLDN19, MFGE8,
SLC25A14, AMD1, MON1B, SAMHD1, CHMP1B, MAT2A, PTPN2, LY6H, FBXL18, AK2, RAB39B, MGA, BET1, DYDC2, DNAH10, MCM7, MYO3A, KCNK15, SHOC2, LRRFIP1, PRR15L, ZNF521, WDR17, ARID3B, INSRR,
PENK, DDR2, TAP2, RGS20, SLC7A7, ANKRD39, FAM180A, SLITRK4, ASIC3, CPSF6, SNX8, SLC45A2, PPIL6, NTS, ARMC10, LSM10, TMED1, RIC8B, KRT7, GALNT13, FRMPD4, WDR33, EPB41L4B, TGDS, GABPA,
SH2D5, CYB561D1, KRT17, MUSK, ALDH3A1, ZNF182, IFT70B, SYT7, TFF3, AJAP1, CACNG5, EGFL6, DLX2, MAK, ZNHIT2, MALSU1, ABRA, CASP6, MYO1H, BRWD1, GPR6, THBS4, SLC17A9, COX15, HSD17B1,
AMDHD1, CKLF, NUDT22, PAXX, THEMIS, SP4, PARP4, C18ORF21, TM4SF20, KLRG1, ALKBH1, PIK3AP1, SYNJ2BP, PTPDC1, CFAP126, PPARGC1B, LRP4, IL5, NTAQ1, SIRT7, ANO4, TSHR, FTMT, CDH8, SLC4A3,
SLC19A3, FRMD8, SPINT1, HES1, ENTPD1, DOCK7, UBE2U, GTF2A1, DNAJC17, HAT1, GPRIN3, RPS6KA4, ZNF423, ZFR2, KCNIP2, CDC20, CACNG1, KBTBD11, APCS, THRB, REV3L, GNPNAT1, XKR9, IVNS1ABP, TINF2,
LILRB4, POPDC2, CEBPA, NTF3, ADCY5, PABPN1, ZIC2, DNAJC19, PIWIL2, MTX2, HPS1, WDR43, SLC6A13, FUBP3, NSG2, PNRC2, GBP2, RARB, PSTPIP2, TUT4, VDR, ZNF839, H2BW2, ANKFN1, DLL1,
ATG4A, WNT16, GPR141, IL5RA, CHST7, CTDP1, ATP2B4, GALNT2, NIPSNAP1, PLEKHH2, HOMER2, SACK1B, DICER1, SLC37A4, SUN3, FOS, BCOR, GPALPP1, ZSWIM6, H2AC4, SCN10A, SLC13A1, IPO9, FAM50A, SEC61A2,
NRP1, SERINC5, CXCL6, NDNF, PTPN5, SLC37A1, AASS, HS6ST2, DLG2, STRN, KCNK16, GPR88, BPIFA2, ODF1, TSLP, CXXC1, VSIR, PPP1R35, TOMM70, SAXO4, SYT5, ESR2, PSME3, LPAR1, SSPN,
METAP1, LMOD3, RASD2, HEATR6, TKTL1, PGLYRP3, LRRC15, MRPL50, ETS2, ZBTB26, FTSJ3, CEP89, NAA25, ELF3, OR1B1, SRD5A2, USP19, TRAF1, TFAP2E, ING5

Low expression (612):
TSPAN12 VSIG1 H2AJ AP3S2 MOB1B ZSCAN30 OPA3 CSRP3 HOXD12 FAT1 NUDT17 TTC24 NAPSA HPS6 PROSER1 CYP4F2 PGAP6 SLC41A2 PKD2 SYNRG ARHGAP24 DTX3L KRT80 CDK2AP1 ARRDC2
ACSS3 CRISP1 ARMC7 FES KRT27 TTBK1 G6PC2 RPS6KA6 CYTL1 PKLR LRRC75B FAAP24 DEF6 NUFIP2 CCDC63 ZFP36L2 KRT31 NKAPL FMC1 NIM1K PRR5L MYORG CSNK1D RIGI CCR7
GINS4 LMX1A ADAM33 PRRG2 ANKRD9 PTGIS MUCL3 PRPF8 MRGPRX2 STAB2 DDX56 CCDC8 LCAT SDSL PEX10 NRG3 TKTL2 DRAM2 CDH1 ZFHX4 C2CD3 UBE2R2 BRAT1 OBSCN AOAH
CFAP119 OTOR GAS2 CCDC22 CASS4 BCO1 TNFRSF18 TIMM8A NKAP INPP5D SASH3 PHPT1 CD40 STAG1 CCNA1 FUT2 MRGPRX1 FCGBP SHISAL2B TMEM150B RTP2 SCX SLFN12L YIPF7 MKNK2
ZNF326 DYDC1 COMMD9 TTN SLC35G1 LRRN4CL RAP1GAP2 VWC2 PIGG TRAPPC1 HLCS OCA2 CTRB2 VPS18 HPS3 SNPH UNC119B FAF1 ANAPC1 POMT1 ZCCHC2 LYSET MRPS25 CDK20 CNOT4
PAPOLB SALL2 LRG1 TRMO PRELID2 HSPB1 CPXCR1 TMEM14C UBAC1 SPDYA PSKH1 CCDC68 CIMIP4 ALKBH2 TCF23 FZD9 CSRNP1 IRAK4 ATG7 CTBS MLEC TNNI2 PFKFB1 CCDC102A TSLIG1
SMYD4 ROMO1 SIRT5 CSAD SAMM50 C8orf33 EPHX3 TMEM220 CAVIN2 HORMAD2 ASIC5 MRPS24 LSMEM1 TAS2R39 EDF1 LYRM1 WDR44 RTN2 METTL15 BEND3 MYBPH PRSS33 RND1 TBC1D32 TEN1
AP4B1 SAMD15 ITSN2 DHDH B9D2 KRT34 CPAP ZDHHC12 C1RL IKBKB FNIP2 ATP6V1G3 HSPB6 RBFA MAGEA10 RWDD3 KRT32 OAS3 FNTB NKPD1 TMEM97 MON1A TMIGD1 SI BFAR
DPY19L2 MINPP1 NDUFB3 C1orf198 ALKBH5 PSMD10 UBE2F GGH PRR14L CIAPIN1 AP1S2 MRGPRF PTPN22 EXTL2 TMEM45B MRPL18 LRRC32 AMER1 GREB1 IZUMO3 XPO4 FAM199X CABP2 SOCS4 ASB10
GIMAP1-GIMAP5 HEPH GCM1 PLAC8L1 LRRN4 DFFA HELQ OPTN BRCC3 TTF2 LYPLA2 WFIKKN1 CENPL FBXO40 TMEM45A BCHE GGCT BCL9L PLEK2 ADIPOR1 CDCP2 SORD TAOK2 UTS2R ASB13
HMG20B ERCC3 ANGPT2 TFB1M ICE2 SCN1B RNF170 FETUB TRIML1 XK CST9L TMEM208 ANGPT1 PAX5 FANCA RNF212 EDARADD ASPG SLC28A2 PMM1 CAPN3 COLGALT2 RSRC1 NOBOX SLCO5A1
TNFRSF11B ZNF616 CLDND2 ACSM3 TLX3 RBAK IGF2BP2 FKBP7 XAF1 TLE6 BCL7B MRPL52 PARP14 CARMIL2 IFNG SYT15 ARL6IP6 STARD6 C1orf116 TTC33 GPR143 EEF1D PDIA3 SPIRE2 YWHAH
ZNF106 BCL2L13 APOA4 NOX3 PNPLA7 ATP6V1B1 METRNL TSEN2 TMEM221 MGARP GPR157 CHCHD5 HAUS8 SCEL RPL27 IDI1 ZFAND1 RABL3 SOX21 RNASE6 NUMA1 LCK TAGLN2 LETM1 SELENOO
FBXL9P CA5B STAT4 STK35 NKAIN1 RASSF1 VRTN SVIL OTOP2 CLN8 TIGD5 MICB FSD2 HNRNPH2 IL13 NR6A1 HAGH DEPTOR KCNA10 EDN2 PRODH2 SLC10A6 TM4SF4 CFAP276 ANTXR2
TXNL4B METTL18 TIMM17B NPHS1 GLE1 MRPS18B GCGR CYREN RNF130 ZC3HAV1 RTBDN GNA12 TRIM68 ADGRE1 FHIP1A ZNF18 PLA2G2E THOC1 PPP1R14D LOC101928761 RBPMS2 SLC25A20 TBC1D2 HMGCLL1 LRWD1
PRPH CCDC54 APOC4 SKAP2 ACER2 UCK2 ABCF1 TAF7L UGGT1 SIRT3 MYH3 IP6K3 SPP2 MRPS21 GNAT1 CEP85 ALS2CL ACTL7A FSAF1 PLCZ1 KANK2 TTC9C NXPE3 PDE6B DSE
ACAP1 OR7C2 PNPLA3 MAPKAPK2 ASPRV1 SOAT2 GPS2 C1QTNF12 SLC39A8 ZNF787 WNT10B LYSMD2 GPR87 ACOX2 CCDC127 SLC27A5 MYLK4 SNAP91 EARS2 ODF2 SPEF2 NSDHL FRMPD1 DCP2 MPP4
ZC3HC1 AFP ACKR4 SMCR8 RBM8A SLC29A4 TNFSF12 DAZ2 IRX1 CRIPT PDIA5 NUP42 HEYL DQX1 ANAPC11 NDUFAF3 CBY2 RNASE2 TMEM60 MLYCD HAS3 RGS18 PTRHD1 TTC4 EI24
SLC38A7 WASHC4 POGLUT1 PARPBP DDI2 PSMB9 AK3 SLC52A2 BLZF1 TSGA10IP HYAL2 ISL2 KIF26B DCPH1 ABCD2 RXFP4 REN TCF19 UNC119 AEN SEPTIN1 POLE3 METTL6 VSX1 MOAP1
MRPL24 C15orf61 CLTA GIMAP6 PXN CRACR2A GMDS CCDC178 TAX1BP1 GBP4 NCAPH2 ITGB3 CDC26 GFRA4 ALOX12B ANKRD33 FOXD2 GLTPD2 NDUFB2 TAAR2 HSD3B2 PLA2G5 RHOBTB1 EFHD2 NANOG
FSTL3 SPRY1 C1QBP GPR151 TEP1 TMEM230 ACKR5 LTBP3 MRPS35 YEATS2 USH2A TMEM147 LIN28A SCNN1B UBE2G1 RASSF5 YRDC PPP4R3B ZNF322 XRCC6 TIMM10B DPCD COASY MTA3 SNX2
TMEM43 SYCN ABCA1 RNF19A SIGLEC9 SNRK SEC11C SLC25A53 HECW1 RUFY1 FBXO43 ZCWPW2 FBXO2 TXK MUL1 CELA2A MMP19 IFIT2 SHPRH TFDP2 EHHADH AKR1C4 VAMP8 CNTF DNAJC12
OR51E1 PGCKA1 IRGM MFAP1 NOP53 TUBB1 STAP2 DOCK9 COQ10A RHBDF2 EFR3B POU2AF1 TEX2 MRPL17 FBXL8 LGALS3BP AZIN2 SPATA3 ADPGK TTLL7 CKMT2 HNRNPA2B1 TSTD1 LRRC39 TCIM
OR1M1 IKZF2 CLDN4 ZBP1 CHCHD7 CLTB GDF9 ADAMTS14 SARM1 ATP2A3 CCDC198 TAP1 C10orf71 AGAP1 MTUS1 ARL4C CREM RNPEPL1 FKBP14 NUCB1 PRMT7 LKAAEAR1 HFE FKRP ABLIM2
ACP3 MTERF2 CHRAC1 CD48 HOXD3 MECP2 C2orf68 NOAZFP PCBD1 RAB9B DELE1 DHTKD1
